# pyrimidine nucleoside transport

Organism: Escherichia coli K-12
Source: Gene Ontology annotations
Aspect: biological process
Evidence codes: IDA direct assay

The directed movement of a pyrimidine nucleoside, a pyrimidine base covalently bonded to a ribose or deoxyribose sugar, into, out of or within a cell, or between cells, by means of some agent such as a transporter or pore.

Genes annotated directly (1):
- nupG (nucleoside:H(+) symporter NupG): acts upstream of or within, IDA PMID:15513740

Further genes annotated to more specific terms (3):
nupC, yegT, xapB

Identifier: GO:0015864
Parent terms: is a nucleoside transport
Child terms with annotated genes: cytidine transport (4); uridine transmembrane transport (4)
